Organism: Homo sapiens
Source: miEAA, NPInter mature

microRNAs (97):
- hsa-miR-101-3p
- hsa-miR-124-3p
- hsa-miR-1261
- hsa-miR-128-3p
- hsa-miR-1283
- hsa-miR-130a-3p
- hsa-miR-1323
- hsa-miR-133a-3p
- hsa-miR-133b
- hsa-miR-136-3p
- hsa-miR-137-3p
- hsa-miR-142-3p
- hsa-miR-144-3p
- hsa-miR-150-3p
- hsa-miR-155-3p
- hsa-miR-15b-3p
- hsa-miR-16-2-3p
- hsa-miR-1827
- hsa-miR-190a-5p
- hsa-miR-190b-5p
- hsa-miR-191-3p
- hsa-miR-195-3p
- hsa-miR-200c-3p
- hsa-miR-2116-3p
- hsa-miR-214-3p
- hsa-miR-216a-3p
- hsa-miR-219a-1-3p
- hsa-miR-23a-3p
- hsa-miR-23b-3p
- hsa-miR-27a-3p
- hsa-miR-27b-3p
- hsa-miR-297
- hsa-miR-29b-2-5p
- hsa-miR-3157-5p
- hsa-miR-3163
- hsa-miR-32-3p
- hsa-miR-323a-3p
- hsa-miR-340-3p
- hsa-miR-34a-3p
- hsa-miR-34b-3p
- hsa-miR-34c-3p
- hsa-miR-3681-3p
- hsa-miR-369-3p
- hsa-miR-373-3p
- hsa-miR-379-3p
- hsa-miR-380-3p
- hsa-miR-382-3p
- hsa-miR-411-3p
- hsa-miR-4263
- hsa-miR-4269
- hsa-miR-4282
- hsa-miR-4315
- hsa-miR-449a
- hsa-miR-449b-3p
- hsa-miR-449c-3p
- hsa-miR-466
- hsa-miR-488-3p
- hsa-miR-490-3p
- hsa-miR-499a-3p
- hsa-miR-506-3p
- hsa-miR-515-3p
- hsa-miR-519e-3p
- hsa-miR-532-3p
- hsa-miR-543
- hsa-miR-545-3p
- hsa-miR-548a-5p
- hsa-miR-548b-3p
- hsa-miR-548c-3p
- hsa-miR-548d-3p
- hsa-miR-548h-5p
- hsa-miR-548i
- hsa-miR-548j-5p
- hsa-miR-548m
- hsa-miR-548n
- hsa-miR-548o-3p
- hsa-miR-548w
- hsa-miR-550a-3p
- hsa-miR-551b-3p
- hsa-miR-553
- hsa-miR-559
- hsa-miR-561-3p
- hsa-miR-569
- hsa-miR-576-3p
- hsa-miR-577
- hsa-miR-636
- hsa-miR-640
- hsa-miR-655-3p
- hsa-miR-659-3p
- hsa-miR-664a-3p
- hsa-miR-7-2-3p
- hsa-miR-802
- hsa-miR-885-3p
- hsa-miR-9-3p
- hsa-miR-92a-1-5p
- hsa-miR-940
- hsa-miR-944
- hsa-miR-96-3p

microRNA set: SGPP1
